Relations of Homo sapiens ZNF610 in curated interaction databases, through Pathway Commons

ZNF610 interacts with AR (BIND) [PMID 16137620]; ATF2 (BIND) [PMID 15546613]; BLVRA (BIND) [PMID 16137620]; BRPF3 (BioGRID) [PMID 31753913]; CARM1 (BIND) [PMID 16137620]; CDC37 (IntAct) [PMID 22939624]; CDC6 (BIND) [PMID 16109380]; CLDN11 (BIND) [PMID 15924147]; CREBBP (BIND) [PMID 15829968]; CTNNB1 (BIND) [PMID 15829968]; E2F4 (BIND) [PMID 11799067, 15525513, 15782160]; EP300 (BIND) [PMID 16137620]; HERC1 (IntAct/BioGRID) [PMID 28514442, 33961781]; HMGA1 (BIND) [PMID 15924147]; JUN (BIND) [PMID 15546613]; KAT5 (BIND) [PMID 15829968]; MBD3 (BIND) [PMID 14633992]; MCM5 (BIND) [PMID 16109380]; MECP2 (BIND) [PMID 14633992]; MED1 (BIND) [PMID 16137620]; NCOA1 (BIND) [PMID 16137620]; NCOA2 (BIND) [PMID 16137620]; NCOA3 (BIND) [PMID 16137620]; ORC1 (BIND) [PMID 16109380]; ORC2 (BIND) [PMID 15910003, 16109380].
ZNF610 interacts with ORC4 (BIND) [PMID 16109380]; PLEKHA1 (BioGRID) [PMID 33961781]; POLR2A (BIND) [PMID 15899964]; RBL2 (BIND) [PMID 15525513]; RUVBL1 (BIND) [PMID 15829968]; SERPINB13 (BIND) [PMID 15829968]; SP1 (BIND) [PMID 15838506]; TAF1 (BIND) [PMID 15899964, 15988478]; TBP (BIND) [PMID 16137620]; TP53 (BIND) [PMID 16009130]; TP73 (BIND) [PMID 15893728]; TRIM37 (IntAct/BioGRID) [PMID 28514442, 33961781]; TUBA3C (IntAct/BioGRID) [PMID 28514442, 33961781]; TUBA3D (IntAct) [PMID 28514442]; XRCC5 (BIND) [PMID 15910003].